# deoxyribonucleoside monophosphate biosynthetic process

Organism: Arabidopsis thaliana
Source: Gene Ontology annotations
Aspect: biological process
Evidence codes: IEA electronic annotation

The chemical reactions and pathways resulting in the formation of a deoxyribonucleoside monophosphate, a compound consisting of a nucleobase linked to a deoxyribose sugar esterified with phosphate on the sugar.

Genes annotated directly (1):
- dNK (P-loop containing nucleoside triphosphate hydrolases superfamily protein): involved in, IEA

Further genes annotated to more specific terms (6):
- AT2G21550 (Bifunctional dihydrofolate reductase/thymidylate synthase)
- DUT1 (DUTP-PYROPHOSPHATASE-LIKE 1)
- THY-1 (thymidylate synthase 1)
- THY-2 (thymidylate synthase 2)
- TK1a (Thymidine kinase)
- TK1b (Thymidine kinase)

Identifier: GO:0009157
Synonyms: deoxyribonucleoside monophosphate anabolism; deoxyribonucleoside monophosphate biosynthesis; deoxyribonucleoside monophosphate formation; deoxyribonucleoside monophosphate synthesis
Parent terms: is a nucleoside monophosphate biosynthetic process
Child terms with annotated genes: pyrimidine deoxyribonucleoside monophosphate biosynthetic process (6)
